Organism: Mus musculus
Source: TFLink, small- and large-scale evidence (part 1 of 3)

Targets (9385):
1110004F10Rik, 1500011B03Rik, 1600014C23Rik, 1700056E22Rik, 1700064H15Rik, 1700102P08Rik, 1700109H08Rik, 1810010H24Rik, 1810024B03Rik, 1810062G17Rik, 2010109A12Rik, 2010315B03Rik, 2210016L21Rik, 2210418O10Rik, 2310009B15Rik, 2310022A10Rik, 2310033P09Rik, 2310057M21Rik, 2310061I04Rik, 2410002F23Rik, 2510039O18Rik, 2610008E11Rik, 2810408A11Rik, 2900026A02Rik, 3110001I22Rik,
3110070M22Rik, 4833439L19Rik, 4921504E06Rik, 4930404H24Rik, 4930447C04Rik, 4930503L19Rik, 4930519P11Rik, 4930522L14Rik, 4930524J08Rik, 4930558K02Rik, 4931422A03Rik, 4933406P04Rik, 4933408J17Rik, 4933424G06Rik, 4933427D14Rik, 4933428G20Rik, 4933430I17Rik, 5730507C01Rik, 6430548M08Rik, 6430550D23Rik, 6820408C15Rik, 9030612E09Rik, 9130230L23Rik, 9430015G10Rik, 9530068E07Rik,
A130057D12Rik, A230052G05Rik, A330017A19Rik, A730061H03Rik, A830005F24Rik, A930002H24Rik, A930033H14Rik, AA474408, AA986860, Aaas, Aacs, Aagab, Aak1, Aamdc, Aars1, Aars2, Aarsd1, Aasdh, Aatf, Aatk, AB124611, Abca1, Abca17, Abca2, Abca3,
Abca5, Abca7, Abca8b, Abcb10, Abcb4, Abcb6, Abcb9, Abcc1, Abcc10, Abcc4, Abcc5, Abcc8, Abcd1, Abcd3, Abcd4, Abce1, Abcf1, Abcf2, Abcf3, Abcg1, Abhd10, Abhd11, Abhd12, Abhd13, Abhd14a,
Abhd14b, Abhd15, Abhd17a, Abhd17b, Abhd17c, Abhd18, Abhd2, Abhd3, Abhd4, Abhd5, Abhd6, Abhd8, Abi1, Abi2, Abitram, Abl1, Abl2, Ablim1, Ablim2, Abr, Abraxas1, Abraxas2, Abt1, Abtb1, Acaa1a,
Acaa2, Acaca, Acacb, Acad10, Acad11, Acad12, Acad9, Acadl, Acadm, Acads, Acadsb, Acan, Acap2, Acap3, Acat1, Acat2, Acbd3, Acbd4, Acbd5, Acd, Acer2, Acer3, Ache, Acin1, Ackr3,
Acly, Aco1, Aco2, Acot11, Acot13, Acot7, Acot8, Acox1, Acox3, Acp2, Acsf3, Acsl1, Acsl3, Acsl6, Acss1, Actb, Actg1, Actl6a, Actn1, Actn2, Actn3, Actn4, Actr10, Actr1a, Actr1b,
Actr2, Actr3, Actr5, Actr6, Acvr1b, Acvr2a, Acvr2b, Acy1, Acyp1, Adam10, Adam12, Adam17, Adam19, Adam23, Adam9, Adamts10, Adamts19, Adamts20, Adamts3, Adamts4, Adamts6, Adamts7, Adamts9, Adamtsl4, Adamtsl5,
Adap1, Adar, Adarb1, Adat3, Adck1, Adck5, Adcy3, Adcy9, Add1, Add3, Adgrb1, Adgre5, Adgrl3, Adgrv1, Adh5, Adhfe1, Adi1, Adipor1, Adipor2, Adk, Adnp, Adnp2, Ado, Adora1, Adora2b,
Adpgk, Adprh, Adprm, Adprs, Adrb2, Adrm1, Adsl, Adss1, Adss2, Adtrp, Aebp2, Aen, Afap1, Afap1l1, Aff1, Aff4, Afg1l, Afg2a, Afg3l1, Afmid, Aftph, Aga, Agap1, Agap3, Agbl3,
Agbl5, Agfg1, Agfg2, Aggf1, Agk, Agl, Ago1, Ago2, Ago3, Ago4, Agpat1, Agpat2, Agpat3, Agpat4, Agpat5, Agps, Agrn, Agtpbp1, Agtrap, Ahctf1, Ahcyl1, Ahcyl2, Ahdc1, Ahi1, Ahsa1,
Ahsa2, AI854703, Aida, Aif1, Aif1l, Aifm1, Aig1, Aimp1, Aimp2, Aip, Airim, Ajuba, Ak3, Ak4, Ak6, Ak7, Ak8, Ak9, Akain1, Akap1, Akap10, Akap11, Akap12, Akap13, Akap7,
Akap8, Akap8l, Akip1, Akirin1, Akirin2, Akna, Akr1b1, Akr1b10, Akr1b8, Akr7a5, Akt1s1, Akt2, Akt3, Aktip, Alad, Alas1, Alcam, Aldh16a1, Aldh1a2, Aldh2, Aldh3a2, Aldh3b1, Aldh4a1, Aldh6a1, Aldh7a1,
Aldh9a1, Aldoa, Alg1, Alg10, Alg11, Alg12, Alg13, Alg14, Alg2, Alg3, Alg5, Alg6, Alg8, Alg9, Alkbh1, Alkbh2, Alkbh3, Alkbh4, Alkbh5, Alkbh6, Alkbh7, Alkbh8, Alms1, Alox12, Als2,
Als2cl, Alx1, Alx3, Alyref, Alyref2, Amacr, Amd1, Amdhd2, Amfr, Amhr2, Ammecr1l, Amn1, Ampd2, Ampd3, Amt, Amz1, Amz2, Anapc10, Anapc11, Anapc13, Anapc15, Anapc16, Anapc2, Anapc4, Anapc5,
Anapc7, Ang, Angel1, Angel2, Angptl4, Ank, Ank2, Ank3, Ankhd1, Ankib1, Ankle1, Ankle2, Ankmy2, Ankra2, Ankrd10, Ankrd12, Ankrd13a, Ankrd13c, Ankrd13d, Ankrd16, Ankrd17, Ankrd24, Ankrd26, Ankrd28, Ankrd29,
Ankrd35, Ankrd37, Ankrd40, Ankrd42, Ankrd50, Ankrd52, Ankrd54, Ankrd55, Ankrd6, Ankrd9, Anks1, Anks1b, Anks3, Ankzf1, Anln, Ano10, Ano6, Ano7, Anp32a, Anp32b, Anp32e, Antkmt, Anxa1, Anxa11, Anxa2,
Anxa4, Anxa5, Anxa6, Anxa7, Aox1, Ap1ar, Ap1b1, Ap1g1, Ap1g2, Ap1m1, Ap1s1, Ap1s2, Ap1s3, Ap2a1, Ap2a2, Ap2b1, Ap2m1, Ap2s1, Ap3b1, Ap3d1, Ap3m1, Ap3m2, Ap3s1, Ap4b1, Ap4e1,
Ap4m1, Ap5b1, Ap5m1, Ap5s1, Ap5z1, Apaf1, Apba1, Apba3, Apbb1, Apbb2, Apbb3, Apc, Apex1, Aph1b, Aph1c, Api5, Apip, Aplp2, Apmap, Apobec1, Apobec2, Apobec3, Apoe, Apoo, App,
Appbp2, Appl1, Appl2, Aptx, Aqp11, Aqp3, Aqp5, Aqr, Arap1, Arb2a, Arcn1, Arel1, Arf1, Arf2, Arf3, Arf4, Arf6, Arfgap1, Arfgap2, Arfgap3, Arfgef1, Arfgef2, Arfip1, Arfip2, Arfrp1,
Arglu1, Arhgap1, Arhgap10, Arhgap11a, Arhgap12, Arhgap17, Arhgap19, Arhgap20, Arhgap22, Arhgap23, Arhgap26, Arhgap27, Arhgap28, Arhgap33, Arhgap35, Arhgap39, Arhgap4, Arhgap42, Arhgdia, Arhgdib, Arhgdig, Arhgef1, Arhgef10, Arhgef10l, Arhgef11,
Arhgef12, Arhgef16, Arhgef17, Arhgef19, Arhgef2, Arhgef28, Arhgef39, Arhgef7, Arid1a, Arid1b, Arid2, Arid3a, Arid3b, Arid4a, Arid4b, Arih1, Arih2, Ark2n, Arl1, Arl11, Arl15, Arl16, Arl2, Arl3, Arl4a,
Arl4d, Arl5a, Arl5b, Arl6, Arl6ip1, Arl6ip4, Arl6ip6, Arl8a, Arl8b, Armc1, Armc10, Armc2, Armc6, Armc7, Armc8, Armc9, Armcx1, Armcx5, Armh1, Armh3, Armh4, Arnt, Arpc1a, Arpc1b, Arpc2,
Arpc3, Arpc4, Arpc5, Arpc5l, Arpin, Arpp19, Arrb1, Arrb2, Arrdc1, Arrdc2, Arrdc3, Arrdc4, Arsa, Arsg, Art5, Arv1, Arvcf, As3mt, Asah1, Asap1, Asap2, Asap3, Asb1, Asb15, Asb16,
Asb3, Asb7, Asb8, Ascc1, Ascc2, Ascc3, Ascl4, Asf1a, Asf1b, Asgr2, Ash1l, Asic3, Asl, Asns, Asnsd1, Asph, Asphd1, Asphd2, Aspm, Aspscr1, Asrgl1, Ass1, Asxl1, Asxl2, Asxl3,
Atad1, Atad2, Atad2b, Atad3a, Atad5, Atat1, Ate1, Atf1, Atf2, Atf3, Atf5, Atf6, Atf6b, Atf7, Atf7ip, Atf7ip2, Atg10, Atg101, Atg12, Atg13, Atg14, Atg16l1, Atg16l2, Atg2a, Atg2b,
Atg3, Atg4c, Atg4d, Atg5, Atg7, Atg9a, Atic, Atl1, Atl2, Atl3, Atm, Atn1, Atoh1, Atosa, Atosb, Atox1, Atp10a, Atp11a, Atp11b, Atp13a1, Atp13a2, Atp13a3, Atp1a1, Atp1a3, Atp1b1,
Atp1b3, Atp23, Atp2a2, Atp2a3, Atp2b1, Atp2b4, Atp2c1, Atp4a, Atp5f1a, Atp5f1b, Atp5f1c, Atp5f1d, Atp5f1e, Atp5if1, Atp5mc1, Atp5mc2, Atp5mc3, Atp5me, Atp5mf, Atp5mg, Atp5mj, Atp5mk, Atp5pb, Atp5pd, Atp5pf,
Atp5po, Atp6ap1, Atp6ap2, Atp6v0a1, Atp6v0b, Atp6v0c, Atp6v0d1, Atp6v0e, Atp6v0e2, Atp6v1a, Atp6v1b2, Atp6v1c1, Atp6v1d, Atp6v1e1, Atp6v1f, Atp6v1g1, Atp6v1g2, Atp6v1h, Atp7a, Atp7b, Atp8a1, Atp8b1, Atp8b2, Atp8b4, Atp9b,
Atpaf1, Atpaf2, Atpsckmt, Atr, Atraid, Atrn, Atrnl1, Atxn1, Atxn10, Atxn1l, Atxn2, Atxn2l, Atxn3, Atxn7l1, Atxn7l2, Atxn7l3, Atxn7l3b, AU040320, Auh, Aunip, Aup1, Aurka, Aurkaip1, Auts2, Avl9,
Avpi1, AW554918, Axdnd1, Axin1, AY074887, Azi2, Azin1, B230217C12Rik, B3galnt2, B3galt4, B3galt6, B3gat1, B3gat3, B3glct, B3gnt2, B3gnt7, B4galnt2, B4galnt3, B4galt1, B4galt3, B4galt5, B4galt7, B4gat1, B630019K06Rik, B930094E09Rik,
B9d1, B9d2, Babam1, Babam2, Bacc1, Bach1, Bach2, Bad, Bag1, Bag2, Bag3, Bag4, Bag5, Bag6, Bahcc1, Bahd1, Baiap2, Baiap2l1, Baiap2l2, Bak1, Banf1, Bank1, Banp, Bap1, Bard1,
Barhl2, Basp1, Batf2, Bax, Baz1a, Baz2b, Bbc3, Bbof1, Bbs10, Bbs12, Bbs4, Bbs5, Bbs7, Bbs9, BC024978, BC025920, BC049762, BC051142, BC106179, Bcam, Bcan, Bcap31, Bcar1, Bcar3, Bcas2,
Bcas3, Bcat1, Bccip, Bcdin3d, Bckdha, Bckdk, Bcl10, Bcl2l1, Bcl2l11, Bcl2l12, Bcl2l13, Bcl2l2, Bcl3, Bcl6, Bcl7a, Bcl7b, Bcl7c, Bcl9, Bcl9l, Bclaf1, Bclaf3, Bcor, Bcorl1, Bcr, Bcs1l,
Bdh1, Bdh2, Bdnf, Bdp1, Becn1, Bend5, Bend6, Bet1, Bet1l, Bfar, Bhlhe41, Bicd1, Bicdl1, Bin1, Bin2, Bin3, Birc2, Birc3, Birc5, Birc6, Bivm, Blm, Blmh, Bloc1s1, Bloc1s2,
Bloc1s3, Bloc1s4, Bloc1s5, Bloc1s6, Bltp1, Bltp3b, Blvra, Blvrb, Blzf1, Bmal1, Bmi1, Bmp2k, Bmp6, Bmp8a, Bmp8b, Bmpr2, Bms1, Bnip1, Bnip2, Bnip3, Bnip3l, Bod1, Bod1l, Bok, Bola1,
Bola2, Bola3, Boll, Bop1, Bora, Borcs5, Borcs6, Borcs8, Bphl, Bpnt1, Bpnt2, Bptf, Braf, Brap, Brat1, Brca1, Brca2, Brd10, Brd2, Brd3, Brd4, Brd7, Brd8, Brd9, Brdt,
Brf1, Brf2, Bri3, Brip1, Brix1, Brk1, Brme1, Brms1, Brox, Brpf1, Brsk1, Brsk2, Brwd1, Bscl2, Bsdc1, Bsg, Bsn, Bst2, Btaf1, Btbd1, Btbd10, Btbd19, Btbd2, Btbd3, Btbd6,
Btbd7, Btbd8, Btbd9, Btd, Btf3, Btf3l4, Btg1, Btg2, Btg3, Btrc, Bub3, Bud13, Bud23, Bud31, Bysl, Bzw1, Bzw2, C130050O18Rik, C1d, C1galt1, C1qa, C1qbp, C1ql1, C2, C2cd2,
C2cd2l, C2cd3, C2cd4c, C2cd5, C3ar1, C730034F03Rik, C8g, Ca11, Ca14, Ca2, Ca3, Ca7, Ca9, Caap1, Cab39, Cabin1, Cables2, Cabp1, Cacfd1, Cacna1b, Cacna1c, Cacna1g, Cacna1h, Cacna2d1, Cacna2d2,
Cacnb1, Cacng2, Cacng6, Cactin, Cacul1, Cad, Cadm1, Cadm4, Cadps2, Cage1, Cald1, Calhm5, Calm1, Calm2, Calm3, Calr, Calr3, Calu, Camk1d, Camk2d, Camk2g, Camk2n1, Camkk2, Camkmt, Camkv,
Caml, Camsap1, Camsap2, Camta1, Camta2, Cand1, Cant1, Canx, Cap1, Capn1, Capn10, Capn15, Capn5, Capn7, Capns1, Caprin1, Caprin2, Capza1, Capza2, Capzb, Card19, Card9, Carf, Carm1, Carmil3,
Cars1, Cars2, Casc3, Cask, Caskin2, Casp2, Casp3, Casp7, Casp8, Casp8ap2, Casp9, Castor1, Castor2, Casz1, Cat, Catsper2, Catspere2, Catsperg1, Cbarp, Cbfa2t2, Cbfb, Cbl, Cblb, Cbll1, Cbln1,
Cbln3, Cbr1, Cbr4, Cbs, Cbx1, Cbx2, Cbx4, Cbx5, Cbx6, Cbx7, Cbx8, Cby1, Cc2d1a, Cc2d1b, Ccar1, Ccar2, Ccdc106, Ccdc107, Ccdc117, Ccdc12, Ccdc120, Ccdc122, Ccdc124, Ccdc126, Ccdc127,
Ccdc13, Ccdc134, Ccdc136, Ccdc137, Ccdc138, Ccdc14, Ccdc148, Ccdc15, Ccdc150, Ccdc157, Ccdc159, Ccdc163, Ccdc167, Ccdc17, Ccdc171, Ccdc174, Ccdc18, Ccdc181, Ccdc186, Ccdc191, Ccdc25, Ccdc28a, Ccdc30, Ccdc40, Ccdc43,
Ccdc47, Ccdc50, Ccdc57, Ccdc59, Ccdc6, Ccdc61, Ccdc62, Ccdc63, Ccdc71, Ccdc73, Ccdc77, Ccdc78, Ccdc82, Ccdc85c, Ccdc86, Ccdc87, Ccdc88a, Ccdc88c, Ccdc9, Ccdc91, Ccdc92, Ccdc92b, Ccdc93, Ccdc97, Cchcr1,
Cckbr, Ccl25, Ccl27a, Ccl6, Ccl9, Ccm2, Ccn2, Ccn3, Ccna2, Ccnb1, Ccnc, Ccnd1, Ccnd2, Ccnd3, Ccndbp1, Ccne1, Ccne2, Ccnf, Ccng1, Ccng2, Ccnh, Ccni, Ccnj, Ccnk, Ccnl1,
Ccnl2, Ccno, Ccnq, Ccnt1, Ccnt2, Ccny, Ccnyl1, Ccp110, Ccpg1, Ccs, Ccsap, Ccser2, Cct3, Cct4, Cct5, Cct6b, Cct7, Cct8, Ccz1, Cd109, Cd151, Cd164, Cd164l2, Cd2ap, Cd2bp2,
Cd300a, Cd300lb, Cd300ld, Cd320, Cd37, Cd47, Cd55, Cd59b, Cd63, Cd68, Cd81, Cd82, Cd83, Cd9, Cd99l2, Cdadc1, Cdan1, Cdc123, Cdc14b, Cdc16, Cdc20, Cdc23, Cdc25a, Cdc25c, Cdc26,
Cdc27, Cdc34, Cdc37, Cdc37l1, Cdc40, Cdc42, Cdc42bpa, Cdc42bpb, Cdc42bpg, Cdc42ep3, Cdc42ep4, Cdc42se1, Cdc42se2, Cdc45, Cdc50a, Cdc50b, Cdc5l, Cdc6, Cdc7, Cdc73, Cdca4, Cdca5, Cdca7, Cdca7l, Cdca8,
Cdh1, Cdh18, Cdh24, Cdh3, Cdh7, Cdin1, Cdip1, Cdipt, Cdiptos, Cdk1, Cdk10, Cdk11b, Cdk12, Cdk13, Cdk15, Cdk16, Cdk18, Cdk19, Cdk2, Cdk20, Cdk2ap1, Cdk2ap2, Cdk4, Cdk5, Cdk5r1,
Cdk5r2, Cdk5rap1, Cdk5rap2, Cdk5rap3, Cdk7, Cdk8, Cdk9, Cdkl2, Cdkl3, Cdkl4, Cdkn1a, Cdkn1b, Cdkn1c, Cdkn2a, Cdkn2aip, Cdkn2b, Cdkn2c, Cdkn2d, Cdkn3, Cdnf, Cdon, Cdpf1, Cdr2, Cds1, Cds2,
Cdt1, Cdv3, Cdx1, Cdyl, Cdyl2, Cebpa, Cebpb, Cebpg, Cebpz, Cebpzos, Cecr2, Celf1, Celf3, Celf6, Celsr1, Celsr2, Celsr3, Cenatac, Cend1, Cenpb, Cenpc1, Cenpe, Cenpf, Cenpi, Cenpk,
Cenpl, Cenpm, Cenpn, Cenpo, Cenpp, Cenps, Cenpu, Cenpv, Cenpw, Cenpx, Cep104, Cep112, Cep120, Cep126, Cep128, Cep131, Cep162, Cep170, Cep170b, Cep19, Cep192, Cep20, Cep250, Cep290, Cep295,
Cep350, Cep41, Cep44, Cep55, Cep57, Cep57l1, Cep63, Cep70, Cep72, Cep78, Cep83, Cep85l, Cep89, Cep95, Cept1, Cerk, Cerkl, Cers2, Cers4, Cers5, Cers6, Cert1, Cetn3, Cetn4, Cfap119,
Cfap126, Cfap184, Cfap20, Cfap20dc, Cfap210, Cfap251, Cfap298, Cfap300, Cfap36, Cfap410, Cfap44, Cfap45, Cfap52, Cfap57, Cfap61, Cfap74, Cfap77, Cfap91, Cfap97, Cfap97d1, Cfdp1, Cfl2, Cfp, Cggbp1, Cgn,
Cgrrf1, Chac2, Chadl, Chaf1a, Chaf1b, Champ1, Chchd1, Chchd2, Chchd3, Chchd4, Chchd5, Chchd6, Chchd7, Chd1, Chd2, Chd4, Chd5, Chd6, Chd7, Chd9, Chek2, Cherp, Chfr, Chi3l1, Chic2,
Chid1, Chka, Chkb, Chmp1a, Chmp2a, Chmp2b, Chmp3, Chmp4b, Chmp5, Chmp6, Chmp7, Chn1, Chordc1, Chp1, Chpf, Chpf2, Chpt1, Chrac1, Chrm3, Chrna7, Chrna9, Chst10, Chst11, Chst12, Chst14,
Chst2, Chst5, Chst8, Chsy1, Chsy3, Chtf18, Chtf8, Chtop, Chuk, Ciao1, Ciao2a, Ciao2b, Ciao3, Ciapin1, Ciart, Cib1, Cib2, Cibar1, Cibar2, Cic, Cilk1, Cilp2, Cimap3, Cimip5, Cinp,
Cip2a, Cipc, Cirbp, Cirsr, Cisd1, Cisd2, Cisd3, Cit, Cited2, Cited4, Ciz1, Ckap2, Ckap5, Cklf, Ckmt1, Cks1b, Cks2, Clasp1, Clasrp, Clcn2, Clcn3, Clcn5, Clcn6, Clcn7, Clcnka,
Cldn12, Cldn3, Cldn4, Cldn7, Cldnd1, Clec1b, Clec4a3, Clgn, Clic1, Clic4, Clint1, Clip1, Clip3, Clk2, Clk4, Cln3, Cln5, Cln6, Cln8, Clns1a, Clock, Clp1, Clpb, Clpp, Clptm1,
Clptm1l, Clpx, Clspn, Clstn1, Clstn2, Clta, Cltb, Cltc, Cluh, Clybl, Cmas, Cmc1, Cmc2, Cmip, Cmklr1, Cmss1, Cmtm3, Cmtm4, Cmtm6, Cmtr1, Cmtr2, CN725425, Cnbd2, Cnbp, Cndp2,
Cnep1r1, Cnih1, Cnih3, Cnih4, Cnn3, Cnnm1, Cnnm2, Cnot1, Cnot10, Cnot11, Cnot12, Cnot2, Cnot3, Cnot4, Cnot6l, Cnot7, Cnot8, Cnot9, Cnp, Cnppd1, Cnpy1, Cnpy2, Cnpy3, Cnpy4, Cnr1,
Cnst, Cntd1, Cntln, Cntrl, Cntrob, Coa3, Coa4, Coa5, Coa6, Coa7, Coa8, Cobl, Coch, Cog2, Cog3, Cog4, Cog5, Cog6, Cog7, Cog8, Coil, Col1a1, Col25a1, Col4a1, Col4a2,
Col4a4, Col5a1, Col5a3, Colgalt1, Commd1, Commd10, Commd1b, Commd3, Commd5, Commd6, Commd7, Commd8, Commd9, Comtd1, Cop1, Copa, Copb1, Copb2, Cope, Copg1, Copg2, Coprs, Cops2, Cops4, Cops5,
Cops6, Cops7a, Cops7b, Cops8, Cops9, Copz1, Coq10b, Coq2, Coq3, Coq4, Coq6, Coq8a, Coq8b, Coq9, Coro1a, Coro1b, Coro1c, Coro2a, Coro6, Coro7, Cotl1, Cox10, Cox11, Cox14, Cox15,
Cox16, Cox17, Cox18, Cox19, Cox20, Cox4i1, Cox5a, Cox5b, Cox5b-ps, Cox6a1, Cox6b1, Cox6b2, Cox6c, Cox7a1, Cox7a2, Cox7a2l, Cox7c, Cox8a, Coxfa4, Cpap, Cpd, Cpeb1, Cpeb2, Cpeb3, Cplane1,
Cplane2, Cplx1, Cplx3, Cpm, Cpne1, Cpne5, Cpsf1, Cpsf2, Cpsf3, Cpsf4, Cpsf4l, Cpsf6, Cpt1a, Cpt2, Cptp, Cr2, Crabp1, Cracdl, Cracr2b, Cradd, Cramp1, Crat, Crb2, Crb3, Crbn,
Crcp, Creb1, Creb3, Creb3l2, Creb5, Crebl2, Crebrf, Crebzf, Creld1, Creld2, Crem, Crim1, Crip1, Crip2, Cript, Crk, Crkl, Crlf1, Crlf2, Crlf3, Crmp1, Crnkl1, Crocc, Crtac1, Crtc1,
Crtc2, Cry1, Cry2, Crybg1, Crybg2, Cryz, Cryzl2, Cs, Csde1, Cse1l, Csf1, Csf2ra, Csf2rb, Csgalnact2, Csk, Csnk1a1, Csnk1d, Csnk1e, Csnk1g1, Csnk1g2, Csnk2a1, Csnk2a2, Csnk2b, Cspg5, Cspp1,
Csrnp2, Csrp2, Cst3, Cstad, Cstb, Cstf1, Cstf2t, Cstf3, Ctbp1, Ctbp2, Ctc1, Ctcf, Ctdnep1, Ctdp1, Ctdsp2, Ctdspl, Ctdspl2, Ctf1, Ctla2b, Ctnna1, Ctnna2, Ctnna3, Ctnnal1, Ctnnb1, Ctnnbip1,
Ctnnbl1, Ctnnd1, Ctns, Ctps1, Ctps2, Ctr9, Ctsa, Ctsb, Ctsc, Ctsd, Ctsf, Ctsl, Ctss, Ctsz, Cttn, Cttnbp2nl, Ctu1, Ctu2, Ctxn1, Cuedc1, Cuedc2, Cul1, Cul2, Cul4a, Cul5,
Cul7, Cul9, Cuta, Cutc, Cux2, Cwc15, Cwc25, Cwc27, Cwf19l1, Cwf19l2, Cxadr, Cxcl16, Cxcr4, Cxxc1, Cxxc4, Cyb561, Cyb561a3, Cyb561d1, Cyb561d2, Cyb5a, Cyb5b, Cyb5d1, Cyb5d2, Cyb5r1, Cyb5r2,
Cyb5r4, Cyb5rl, Cyba, Cybc1, Cyc1, Cycs, Cyfip1, Cyhr1, Cyld, Cyp1b1, Cyp20a1, Cyp27a1, Cyp2d22, Cyp2s1, Cyp2u1, Cyp39a1, Cyp46a1, Cyp4f13, Cyp4f17, Cyp4v3, Cyp51, Cyren, Cyria, Cyrib, Cysrt1,
Cystm1, Cyth1, Cyth2, Cyth3, Cytip, Czib, D16Ertd472e, D2hgdh, D3Ertd751e, D5Ertd579e, D630036H23Rik, D8Ertd738e, D930020B18Rik, Daam1, Dab2, Dab2ip, Dach1, Dact1, Dact3, Dad1, Dag1, Daglb, Dap, Dap3, Dapk3,
Dapp1, Dars2, Daw1, Daxx, Dazap1, Dazap2, Dbf4, Dbi, Dbil5, Dbn1, Dbndd1, Dbndd2, Dbnl, Dbp, Dbr1, Dcaf1, Dcaf10, Dcaf11, Dcaf12, Dcaf13, Dcaf15, Dcaf17, Dcaf5, Dcaf6, Dcaf7,
Dcaf8, Dcakd, Dcbld1, Dcbld2, Dchs2, Dclk2, Dclre1a, Dclre1b, Dclre1c, Dcp1a, Dcp1b, Dcp2, Dcph1, Dcps, Dctn1, Dctn2, Dctn4, Dctn5, Dctn6, Dctpp1, Dcun1d1, Dcun1d2, Dcun1d3, Dcun1d4, Dcun1d5,
Dcxr, Dda1, Ddah2, Ddb1, Ddb2, Ddhd1, Ddhd2, Ddi2, Ddias, Ddit3, Ddit4, Ddost, Ddr1, Ddrgk1, Ddt, Ddx10, Ddx11, Ddx17, Ddx18, Ddx19a, Ddx19b, Ddx20, Ddx21, Ddx23, Ddx24,
Ddx25, Ddx27, Ddx31, Ddx39a, Ddx39b, Ddx4, Ddx41, Ddx42, Ddx46, Ddx47, Ddx49, Ddx50, Ddx51, Ddx52, Ddx54, Ddx55, Ddx56, Ddx59, Deaf1, Decr1, Decr2, Dedd, Dedd2, Def6, Dek,
Dele1, Dennd1a, Dennd1b, Dennd2b, Dennd2c, Dennd3, Dennd4a, Dennd4b, Dennd4c, Dennd5a, Dennd5b, Dennd6a, Dennd6b, Denr, Depdc1a, Depdc1b, Depdc7, Deptor, Dera, Derl1, Derl2, Derl3, Derpc, Des, Desi1,
Det1, Dexi, Dffa, Dffb, Dgat1, Dgat2, Dgcr2, Dgcr6, Dgcr8, Dgkd, Dgke, Dgkq, Dgkz, Dglucy, Dguok, Dhcr7, Dhdds, Dhdh, Dhfr, Dhodh, Dhps, Dhrs1, Dhrs13, Dhrs3, Dhrs7,
Dhrs7b, Dhx15, Dhx16, Dhx29, Dhx30, Dhx32, Dhx33, Dhx34, Dhx35, Dhx36, Dhx37, Dhx38, Dhx40, Dhx8, Dhx9, Diablo, Diaph1, Diaph3, Dicer1, Dido1, Dimt1, Dip2a, Dip2b, Dip2c, Dipk1b,
Dipk1c, Dipk2a, Dis3, Dis3l, Dis3l2, Disp2, Disp3, Dixdc1, Dlc1, Dld, Dleu7, Dlg1, Dlg3, Dlg4, Dlg5, Dlgap1, Dlgap2, Dlgap3, Dlgap4, Dlk1, Dlk2, Dll3, Dlst, Dlx1, Dlx2,
Dmac1, Dmac2, Dmac2l, Dmap1, Dmc1, Dmpk, Dmrta2, Dmtf1, Dmwd, Dmxl1, Dmxl2, Dna2, Dnaaf1, Dnaaf10, Dnaaf19, Dnaaf5, Dnah17, Dnah6, Dnai1, Dnai2, Dnai4, Dnai7, Dnaja1, Dnaja2, Dnaja3,
Dnajb1, Dnajb11, Dnajb12, Dnajb2, Dnajb4, Dnajb5, Dnajb6, Dnajb9, Dnajc1, Dnajc11, Dnajc13, Dnajc14, Dnajc15, Dnajc16, Dnajc17, Dnajc18, Dnajc19, Dnajc2, Dnajc21, Dnajc22, Dnajc24, Dnajc25, Dnajc27, Dnajc3, Dnajc30,
Dnajc4, Dnajc5, Dnajc6, Dnajc7, Dnajc8, Dnajc9, Dnal4, Dnali1, Dnase2a, Dner, Dnhd1, Dnlz, Dnm1, Dnm1l, Dnm2, Dnm3, Dnmt1, Dnmt3a, Dnmt3b, Dnpep, Dnph1, Dnttip1, Dnttip2, Dock3, Dock4,
Dock6, Dock7, Dock8, Dock9, Dohh, Dok1, Dok3, Dok4, Dok5, Dolk, Dolpp1, Donson, Dop1a, Dop1b, Dot1l, Dpagt1, Dpcd, Dpep2, Dpf1, Dpf2, Dph1, Dph2, Dph3, Dph5, Dph7,
Dpm1, Dpm2, Dpp3, Dpp6, Dpp7, Dpp8, Dpp9, Dppa3, Dpy19l1, Dpy19l3, Dpy19l4, Dpy30, Dpysl2, Dpysl3, Dpysl5, Dr1, Dram1, Dram2, Drap1, Drc10, Drc3, Drc8, Drg1, Drg2, Drosha,
Dscc1, Dsel, Dsn1, Dsp, Dst, Dstn, Dstyk, Dtd1, Dtd2, Dtl, Dtnb, Dtnbp1, Dtwd1, Dtwd2, Dtx1, Dtx3, Dtx3l, Dtymk, Dus1l, Dus2, Dus3l, Dus4l, Dusp1, Dusp10, Dusp11,
Dusp12, Dusp13, Dusp15, Dusp16, Dusp18, Dusp2, Dusp22, Dusp3, Dusp4, Dusp5, Dusp7, Dusp8, Dut, Dvl1, Dvl2, Dvl3, Dxo, Dym, Dync1h1, Dync1i1, Dync1i2, Dync1li1, Dync2h1, Dync2i1, Dynll1,
Dynll2, Dynlrb1, Dynlrb2, Dynlt1, Dynlt2b, Dynlt4, Dyrk1a, Dyrk1b, Dyrk2, Dyrk3, Dzank1, Dzip1, Dzip3, E030030I06Rik, E2f1, E2f2, E2f4, E2f5, E2f6, E2f7, E2f8, Eaf1, Eaf2, Eapp, Ebag9,
Ebf2, Ebna1bp2, Ebp, Ebpl, Ecd, Ece1, Ece2, Ech1, Echdc1, Echdc2, Echs1, Eci1, Eci2, Ecpas, Ecsit, Ect2, Eda, Edc3, Edc4, Eddm13, Edem1, Edem2, Edem3, Edf1, Ednrb,
Edrf1, Eea1, Eed, Eef1a1, Eef1akmt1, Eef1akmt2, Eef1akmt3, Eef1akmt4, Eef1b2, Eef1d, Eef1g, Eef2, Eef2k, Eef2kmt, Eeig1, Eeig2, Eepd1, Efcab11, Efcab14, Efcab7, Efcc1, Efhc1, Efhd2, Efl1, Efna3,
Efr3b, Eftud2, Egf, Egfl7, Egln2, Egr1, Egr2, Egr3, Ehbp1, Ehd1, Ehd4, Ehmt1, Ehmt2, Eid1, Eid2, Eid2b, Eif1, Eif1a, Eif1ad, Eif1ax, Eif1b, Eif2a, Eif2ak1, Eif2ak4, Eif2b1,
Eif2b2, Eif2b4, Eif2b5, Eif2s1, Eif2s2, Eif2s3x, Eif3a, Eif3b, Eif3c, Eif3d, Eif3e, Eif3f, Eif3g, Eif3h, Eif3i, Eif3j1, Eif3k, Eif3l, Eif3m, Eif4a1, Eif4a2, Eif4a3, Eif4b, Eif4e, Eif4e2,
Eif4ebp1, Eif4ebp2, Eif4enif1, Eif4g1, Eif4g2, Eif4h, Eif5, Eif5a, Eif5a2, Eif5b, Eif6, Eipr1, Elac1, Elac2, Elapor2, Elavl1, Elavl2, Elavl4, Elf1, Elf2, Elf3, Elf4, Elfn1, Elk1, Elk4,
Ell, Ell3, Elmo2, Elmod1, Elmod2, Elmod3, Eloa, Elob, Eloc, Elof1, Elovl1, Elovl2, Elovl4, Elovl5, Elovl6, Elovl7, Elp1, Elp2, Elp3, Elp4, Elp5, Elp6, Emb, Emc1, Emc10,
Emc2, Emc3, Emc4, Emc6, Emc7, Emc8, Emg1, Emid1, Eml1, Eml2, Eml3, Eml4, Eml5, Eml6, Emp3, Emsy, Emx1, En1, En2, Enc1, Endov, Eng, Engase, Enho, Enkur,
Eno1, Eno2, Eno4, Enoph1, Enpp1, Enpp4, Entpd2, Entpd5, Entpd6, Entpd7, Entr1, Eny2, Ep300, Ep400, Epas1, Epb41, Epb41l2, Epb41l4b, Epb41l5, Epc1, Epg5, Epha6, Ephb1, Ephb2, Ephb4,
Ephx2, Ephx3, Epm2a, Epm2aip1, Epn1, Epn2, Epo, Eprs1, Eps15, Eps15l1, Eps8, Eral1, Erap1, Eras, Erbb3, Erbin, Erc1, Erc2, Ercc1, Ercc2, Ercc3, Ercc4, Ercc5, Ercc6, Ercc6l,
Ercc6l2, Ercc8, Erfe, Erg28, Ergic2, Ergic3, Erh, Eri1, Eri2, Eri3, Erich1, Erlec1, Erlin1, Erlin2, Ermp1, Ern1, Ero1b, Erp29, Erp44, Errfi1, Esco1, Esco2, Esd, Esf1, Espn,
Esrp1, Esrp2, Esrra, Ess2, Esx1, Esyt1, Esyt2, Etaa1, Etf1, Etfa, Etfb, Etfbkmt, Etfdh, Etfrf1, Etl4, Etnk1, Etnk2, Ets1, Ets2, Etv4, Etv5, Etv6, Eva1a, Eva1c, Evc,
Evi5, Evi5l, Ewsr1, Exd1, Exo1, Exo5, Exoc1, Exoc3, Exoc5, Exoc6, Exoc7, Exoc8, Exog, Exosc1, Exosc10, Exosc2, Exosc3, Exosc4, Exosc5, Exosc7, Exosc8, Ext2, Extl2, Eya1, Eya3,
Eya4, Ezh1, Ezh2, F2r, F2rl1, F3, F8a, Faap100, Faap20, Faap24, Fabp3, Fabp5, Fadd, Fads1, Faf1, Faf2, Fah, Fahd1, Fahd2a, Faim, Fam107b, Fam110a, Fam110b, Fam111a, Fam114a2,
Fam117b, Fam120a, Fam120b, Fam120c, Fam131a, Fam135a, Fam13b, Fam149b, Fam151b, Fam161b, Fam162a, Fam163b, Fam167a, Fam168a, Fam168b, Fam169a, Fam171a2, Fam174a, Fam174c, Fam178b, Fam187b, Fam193a, Fam193b, Fam204a, Fam20b,
Fam20c, Fam216a, Fam217b, Fam219a, Fam219b, Fam220a, Fam222b, Fam227a, Fam227b, Fam229b, Fam234a, Fam241a, Fam32a, Fam3a, Fam3c, Fam43a, Fam50a, Fam53c, Fam72a, Fam76a, Fam76b, Fam78a, Fam78b, Fam81a, Fam89b,
Fam90a1b, Fam91a1, Fam98a, Fam98c, Fanca, Fancc, Fancd2, Fancd2os, Fance, Fancl, Fancm, Fank1, Far1, Farp2, Farsa, Farsb, Fas, Fastk, Fastkd1, Fastkd2, Fastkd3, Fastkd5, Fau, Faxc, Fbf1,
Fbh1, Fbl, Fblim1, Fbln1, Fbp2, Fbrsl1, Fbxl12, Fbxl13, Fbxl14, Fbxl16, Fbxl18, Fbxl19, Fbxl2, Fbxl20, Fbxl21, Fbxl3, Fbxl4, Fbxl5, Fbxl6, Fbxl9, Fbxo10, Fbxo11, Fbxo15, Fbxo16, Fbxo2,
Fbxo22, Fbxo24, Fbxo25, Fbxo27, Fbxo28, Fbxo3, Fbxo30, Fbxo31, Fbxo32, Fbxo33, Fbxo34, Fbxo36, Fbxo38, Fbxo42, Fbxo43, Fbxo44, Fbxo45, Fbxo46, Fbxo47, Fbxo48, Fbxo5, Fbxo6, Fbxo7, Fbxo8, Fbxo9,
Fbxw11, Fbxw2, Fbxw5, Fbxw7, Fbxw8, Fbxw9, Fcf1, Fcgr3, Fcgrt, Fcho2, Fchsd1, Fcor, Fdft1, Fdps, Fdx2, Fdxacb1, Fdxr, Fech, Fem1a, Fem1b, Fem1c, Fen1, Fermt2, Ferry3, Fev,
Ffar4, Fgd1, Fgd4, Fgd5, Fgd6, Fgf9, Fgfr1, Fgfr1op2, Fgfr2, Fgfr3, Fgfrl1, Fh1, Fhad1, Fhdc1, Fhip1b, Fhip2a, Fhl1, Fhl3, Fhl4, Fhod1, Fhod3, Fibp, Ficd, Fig4, Fign,
Filip1l, Fimp1, Fip1l1, Fis1, Fitm2, Fiz1, Fkbp15, Fkbp1a, Fkbp1b, Fkbp2, Fkbp3, Fkbp4, Fkbp5, Fkbp8, Fkbp9, Fkbpl, Fktn, Flad1, Flcn, Flii, Flnb, Flot1, Flot2, Flrt2, Flt1,
Flvcr1, Flvcr2, Flywch1, Flywch2, Fmc1, Fmnl2, Fmnl3, Fmr1, Fn1, Fn3k, Fnbp1, Fnbp1l, Fnbp4, Fndc10, Fndc3a, Fnip1, Fnip2, Fnta, Fntb, Focad, Fos, Fosb, Fosl2, Foxa3, Foxb2,
Foxd1, Foxf1, Foxi3, Foxj2, Foxj3, Foxk1, Foxk2, Foxm1, Foxn2, Foxn3, Foxn4, Foxo3, Foxo4, Foxo6, Foxp1, Foxp2, Foxp4, Foxred1, Foxred2, Fpgs, Fra10ac1, Fras1, Frat1, Frat2, Frg1,
Frg2f1, Frmd4a, Frmd4b, Frmd5, Frmpd1, Frrs1l, Frs2, Frs3, Fry, Fryl, Fscn1, Fsd1, Fsd1l, Fstl3, Fstl4, Fth1, Ftl1, Fto, Ftsj1, Ftsj3, Fubp3, Fuca1, Fuca2, Fundc1, Fuom,
Furin, Fut7, Fut8, Fv1, Fxn, Fxr1, Fxr2, Fyco1, Fyttd1, Fzd3, Fzd4, Fzd5, Fzd7, Fzd9, Fzr1, G2e3, G3bp2, G6pc3, Gaa, Gabarap, Gabpa, Gabpb1, Gabpb2, Gabra4, Gabrb1,
Gad1, Gad2, Gadd45a, Gadd45b, Gadd45g, Gak, Gale, Galk1, Galk2, Galns, Galnt11, Galnt12, Galnt17, Galnt2, Galnt4, Galnt6, Galnt7, Galnt9, Galr3, Galt, Gamt, Gan, Ganab, Ganc, Gapdh,
Gapvd1, Gar1, Garem1, Garem2, Garin5a, Garnl3, Garre1, Gars1, Gart, Gas1, Gas2, Gas2l1, Gas7, Gata2, Gata3un, Gata4, Gatad1, Gatad2a, Gatad2b, Gatb, Gatc, Gatd1, Gatd3a, Gba1, Gba2,
Gbp9, Gbx2, Gcat, Gcc1, Gcc2, Gcdh, Gcfc2, Gchfr, Gck, Gclc, Gclm, Gcn1, Gcnt2, Gcsh, Gdap2, Gde1, Gdf6, Gdf9, Gdi1, Gdi2, Gdpd1, Gdpd5, Gdpgp1, Gemin2, Gemin4,
Gemin5, Gemin7, Gen1, Get1, Get3, Get4, Gfer, Gfm1, Gfod2, Gfpt1, Gfra1, Gfra4, Gfus, Gga2, Gga3, Ggact, Ggct, Ggcx, Ggn, Ggnbp1, Ggnbp2, Ggta1, Ghitm, Gid4, Gid8,
Gigyf2, Gimap9, Gin1, Ginm1, Gins1, Gins2, Gins3, Gins4, Gipc1, Gipc2, Git2, Gjb3, Gjb5, Gjc1, Gk5, Gkap1, Gla, Glb1, Glb1l, Glcci1, Glce, Gle1, Glg1, Gli1, Gli3,
Glipr1, Glipr2, Glis2, Glmn, Glo1, Glod4, Glra1, Glrx2, Glrx3, Glrx5, Gls, Gls2, Glt28d2, Glt8d1, Gltp, Glud1, Glul, Glyr1, Gm10190, Gm10300, Gm10392, Gm10549, Gm10643, Gm10644, Gm10699,
Gm10762, Gm10837, Gm10941, Gm10961, Gm11042, Gm11175, Gm12258, Gm12353, Gm13889, Gm14401, Gm14548, Gm16253, Gm19345, Gm20390, Gm20403, Gm20422, Gm20431, Gm20449, Gm20458, Gm20503, Gm20517, Gm20518, Gm20521, Gm20532, Gm20695,
Gm20715, Gm21974, Gm21981, Gm21985, Gm21992, Gm2381, Gm26920, Gm26938, Gm26965, Gm27021, Gm27029, Gm28036, Gm28042, Gm28043, Gm28044, Gm28047, Gm28051, Gm28557, Gm28778, Gm29394, Gm29427, Gm29609, Gm2a, Gm37240, Gm37988

Transcription factor: Magi1 (membrane associated guanylate kinase, WW and PDZ domain containing 1)
